Organism: Homo sapiens
Source: ChEA3 tissue library, breast
Content: genes co-expressed with the factor in samples of this tissue

Co-expressed genes (299):
MSN, PALM2AKAP2, PPP1R18, SLC43A3, SH2B3, VIM, SWAP70, ZEB1, ELK3, ANXA5, SH3GLB1, ARHGAP31, CCDC50, LIX1L, RFTN1, CCDC82, APBB1IP, BIRC2, STAMBPL1, CORO1C, CSGALNACT2, CCN1, AC009237.17, AC009238.7, FRMD6,
ACSL5, SYDE1, CDC42EP3, BTN2A1, EPB41L2, CAVIN1, TGFBR2, DOCK4, PEA15, AFAP1L1, GNG12, ACSL4, TAP2, ADAMTS12, FOSL1, RBMS2, RBM7, ZC3H12C, PHC2, CLDND1, ZNF697, CHST11, PTPRM, HEG1, AXL,
KCTD14, ERAP1, SOAT1, IFI16, TIMP2, PLCL2, ABL2, SPART, ERRFI1, EXT1, ANTXR2, ANXA1, AKT3, EDNRB, BTN3A3, SLC36A4, SPRED1, TLR4, ACO1, ETV5, TRAM2, SGCB, LAYN, IKBIP, GCNT2,
LPAR1, COLGALT1, ARHGAP42, ADORA2B, CNN3, RAB8B, SDCBP, MDFIC, DOCK9, UBASH3B, CTNNAL1, SLFN12, HOXD1, WWTR1, NFKB1, SEC14L1, KIFC3, ARHGEF18, DENND5A, CSF1, CEP170, RAB11FIP5, RTN4, HMGA1, DCTD,
KCNQ5, TNIP1, EMP3, HYCC1, RGL1, NT5E, TBC1D4, OPTN, BTN2A2, NAMPT, FKBP1A, SPRY2, NCEH1, EVI2A, ADGRF5, CFL2, CYLD, PXDC1, HSD17B11, PHLDA1, TLN1, AC009237.16, OGFRL1, MICAL2, FMNL2,
EMP1, DPYSL2, SEPTIN10, THBD, SERTAD2, LPXN, ICAM1, DPYD, TPM4, INPP1, GEM, NGF, CAPN2, RAI14, CTSZ, LINC02693, AASS, CYTH3, RP11-529A4.4, LHFPL2, ARHGAP17, SNAPC1, BTG3, STX2, ETV1,
CCRL2, ENTR1P1, APBB1, MAP4K4, CREB5, PNMA2, EPHA2, PLAC8, CRIM1, PLAUR, RASAL2, COL13A1, GBP3, ADGRE5, ASXL1, AC009238.8, CLIC4, SMURF2, NR3C1, MICU3, SRPK1, B4GALT6, LONRF3, IRAK2, MAP1B,
TRAF1, CASP4, PRDM1, ITPRIP, ARF4, RGMB, KIRREL1, MARCHF4, ZNF699, ANKRD1, KLF6, FERMT2, LRRC8C, SSH1, IFNAR2, ARHGEF28, PARVA, FMNL1, EPG5, PRKD3, MED17, RCSD1, AC108463.2, KLF12, OSMR,
PPP3CC, TRIB2, RBFOX2, TEAD1, GBE1, HMSD, MAMLD1, OAF, ITGB1, LHFPL6, MXRA7, RP1-186E20.1, EVC, IGFBP7, KCTD12, AKR1B1P1, CAPG, IL7R, CAMK1, RPS6KA3, RP11-686D22.7, KCTD10, ZNF512, SMARCA1, NDEL1,
QKI, MCTP1, RCN1, APOL3, GFPT2, RBPJ, SP140, ADAM8, PLIN2, DYRK3, PMAIP1, CCDC69, STK4, HIVEP2, ITGA1, RASSF1, CCDC88A, FAM171A1, PAG1, NRROS, PPP2CB, SPRY4, ANK2, LOXL2, GPAT3,
JRKL, SGK1, NECAP2, SH3KBP1, RECK, CTTNBP2NL, SLC39A14, TMED5, ADM, OTUD4, RP11-686D22.3, GIMAP8, RASA3, SACS, GBP2, LDHB, DNMBP, NPC1, KCTD9, BIRC3, MALT1, UBR4, MAP7D3, EPDR1, IMPA1,
MAP4, HRH1, FSTL1, ZNF655, TICAM2, TRIO, TOMM34, DYSF, NR3C2, GNG2, UAP1, SPTBN1, PGM1, ALG1L5P, HS3ST3B1, CGAS, OSBPL3, GSPT2, USB1, TRIM6, HERC5, ELL2, CDH11, PCNX4

Transcription factor: ETS1 (ETS proto-oncogene 1, transcription factor)
